# positive regulation of eating behavior

Organism: Caenorhabditis elegans
Source: Gene Ontology annotations
Aspect: biological process
Evidence codes: IMP mutant phenotype

Any process that activates or increases the frequency, rate or extent of eating behavior.

Genes annotated directly (4):
- act-5 (Actin): involved in, IMP PMID:18316030
- eat-2 (Neuronal acetylcholine receptor subunit eat-2): involved in, IMP PMID:18316030
- hlh-6 (Helix-loop-helix protein 6): involved in, IMP PMID:18927627
- zmp-2 (Matrix metalloproteinase-B): involved in, IMP PMID:20600277

Further genes annotated to more specific terms (6):
- sam-4 (BLOC-1-related complex subunit 5)
- nlr-1 (Neurexin like receptor 1)
- inx-3 (Innexin-3)
- svh-1 (Serine protease svh-1)
- itr-1 (Inositol 1,4,5-trisphosphate receptor itr-1)
- unc-104 (Kinesin-like protein unc-104)

Identifier: GO:1904000
Synonyms: positive regulation of eating behaviour; up regulation of eating behavior; up regulation of eating behaviour; up-regulation of eating behavior; up-regulation of eating behaviour; upregulation of eating behavior
Parent terms: is a regulation of eating behavior; is a positive regulation of feeding behavior
Regulates: positively regulates eating behavior
Child terms with annotated genes: positive regulation of nematode pharyngeal pumping (6)
